Organism: Danio rerio
Source: FishEnrichr library GO Molecular Function 2018
Set type: genes annotated to a Gene Ontology molecular function

Genes (49):
amt, as3mt, asmt, asmt2, bcdin3d, carm1, carnmt1, comta, comtb, comtd1a, dcph1, ftsj1, ftsj3, gamt, hemk2, henmt1, mepcea, mettl22, mettl2a, mettl3, mettl4, mettl6, mettl8, mrm2, mrm3a,
mrm3b, nop2, nsun2, nsun3, nsun4, nsun5, nsun6, ntmt1, ntmt2, prmt1, prmt2, prmt3, prmt5, prmt6, prmt7, prmt8b, si:ch1073-157b13, si:ch211-173n18, tmt1a.1, trmo, tyms, zgc:109986, zgc:153372, zgc:64002

Gene list: methyltransferase activity (GO:0008168)
